PMC8168470-Table 5.xlsx-Casp-4 GSDMD up-E-MTAB-7961-f
Homo sapiens, Enrichr library Rummagene signatures

Study: PMC8168470, E-MTAB-7961
Set type: gene sets mined from supplementary tables of open-access papers
Resource: https://rummagene.com/

Labelled up (37):
- SRC (SRC proto-oncogene, non-receptor tyrosine kinase)
- ARRB1 (arrestin beta 1)
- GSTM2 (glutathione S-transferase mu 2)
- FHL1 (four and a half LIM domains 1)
- TIMP2 (TIMP metallopeptidase inhibitor 2)
- NRP1 (neuropilin 1)
- FABP5 (fatty acid binding protein 5)
- FABP5P3 (fatty acid binding protein 5 pseudogene 3)
- NAMPT (nicotinamide phosphoribosyltransferase)
- PLOD3 (procollagen-lysine,2-oxoglutarate 5-dioxygenase 3)
- COMT (catechol-O-methyltransferase)
- FLNB (filamin B)
- LYN (LYN proto-oncogene, Src family tyrosine kinase)
- GPNMB (glycoprotein nmb)
- NDRG2 (NDRG family member 2)
- ALDOC (aldolase, fructose-bisphosphate C)
- NCF2 (neutrophil cytosolic factor 2)
- ICAM1 (intercellular adhesion molecule 1)
- FGL2 (fibrinogen like 2)
- CAPG (capping actin protein, gelsolin like)
- FAS (Fas cell surface death receptor)
- KYNU (kynureninase)
- GALK1 (galactokinase 1)
- ADK (adenosine kinase)
- RHOC (ras homolog family member C)
- LDHB (lactate dehydrogenase B)
- MAP1B (microtubule associated protein 1B)
- RENBP (renin binding protein)
- RO60 (Ro60, Y RNA binding protein)
- GSTO1 (glutathione S-transferase omega 1)
- MAP2 (microtubule associated protein 2)
- ANXA4 (annexin A4)
- FSCN1 (fascin actin-bundling protein 1)
- ECM1 (extracellular matrix protein 1)
- RAB6B (RAB6B, member RAS oncogene family)
- IL18 (interleukin 18)
- OPTN (optineurin)
